Organism: Mus musculus
Source: CellMarker 2.0
Tissue: Undefined
Condition: Melanoma

Marker genes (6):
- Cd80 (CD80 antigen): experiment (PMID 31522890, 34593618)
- Itgax (integrin alpha X): experiment (PMID 31522890)
- Ccr7 (C-C motif chemokine receptor 7): experiment (PMID 31522890)
- Cd86 (CD86 antigen): experiment (PMID 31522890, 34593618)
- Cd40 (CD40 antigen): experiment (PMID 34593618)
- MHCII: experiment (PMID 31522890)

Cell type: Dendritic cell, Undefined, Melanoma
Cell Ontology: CL:0000451
Papers: UVB-Induced Tumor Heterogeneity Diminishes Immune Response in Melanoma. Cell 2019 (PMID 31522890) | Elucidating mechanisms of antitumor immunity mediated by live oncolytic vaccinia and heat-inactivated vaccinia. Journal for immunotherapy of cancer 2021 (PMID 34593618)
